Organism: Rattus norvegicus
Source: Gene Ontology annotations
Aspect: cellular component
Evidence codes: IEA electronic annotation; ISO sequence orthology

Genes annotated directly (2):
- Itgae: part of, IEA; ISO
- Itgb7: part of, IEA; ISO

GO term: integrin alphaE-beta7 complex
An integrin complex that comprises one alphaE subunit and one beta7 subunit.
Identifier: GO:0034691
Parent terms: is a integrin complex
